Organism: Homo sapiens
Source: Harmonizome dataset NURSA Protein Complexes
Set type: protein complex
Association: protein-protein complex associations by identification of protein in complex recovered using IP-MS
Measurement: protein complex by immuno-precipitation followed by mass spectrometry

Genes (228):
ACTG1, ACTG2, ADISSP, ANLN, ANXA7, API5, ARFGAP2, ARHGAP1, ARHGEF6, ARHGEF7, ATR, BAG3, C4B, CAND1, CCAR2, CCDC102A, CCDC88C, CCT2, CCT3, CCT4, CCT5, CCT7, CCT8, CDC42BPA, CDK9,
CHD8, CKAP5, CLASP2, CLTC, CNN2, CNOT1, CNOT12, COPZ1, CPSF2, CPSF3, CPSF6, CPSF7, CSE1L, CTNND1, CUL4B, DAB2, DDI2, DDX17, DDX39A, DDX5, DHX9, DIAPH1, DIAPH3, DIDO1, DLG5,
DNM1L, DNM2, DNM3, DNMT1, ECT2, EDC4, EEF1A1, EEF1A2, EEF2, EIF2AK4, EIF3K, EIF4A2, EIF4A3, FASN, FAT1, FHL3, FLYWCH2, FOXK1, FUBP1, GATAD2B, GCN1, GIT1, GTF2I, H2AC7, HCFC1,
HDAC1, HDAC2, HDLBP, HLTF, HMOX1, HNRNPK, HNRNPU, HSP90AA1, HSP90AB1, HSP90B1, HSPA1B, HSPA2, HSPA5, HSPA6, HSPA8, HSPB1, INPPL1, IQGAP1, KCTD3, KIDINS220, KIF11, KIF23, KIF2C, KPNA1, LMNA,
LPL, LRRC40, LRRTM3, MAD1L1, MCM7, MED13, MED16, MED17, MED23, MEF2D, MMAB, MOB1A, MTA2, MTREX, MYH11, MYH9, NACA, NACC1, NAP1L1, NAP1L4, NCAPD3, NCBP1, NDRG1, NELFB, NELFCD,
NIBAN2, NR3C1, NUCLEOLIN, NUDC, NUDT21, NUMA1, NUP93, OXSR1, PABPC1, PABPC4, PARP1, PBK, PCBP1, PCBP2, PCBP3, PCF11, PCMTD1, PDCD6IP, PDXDC1, PFKM, PFKP, PHGDH, PLA2G4A, POLDIP3, PPP1CA,
PPP1R13L, PPP2R1A, PRPF8, PSMC2, PSME3, PTBP1, PUF60, QSER1, RAB6B, RAVER1, RBBP5, RBM26, RELA, RFC4, RFX5, RFX7, RFXAP, RILP, RILPL2, RIN1, ROCK2, RPA1, RPL11, RPL24, RPLP0,
RPS3, RPS6KA1, RPS8, RUVBL1, S100A8, SAR1A, SBNO1, SCRIB, SEC16A, SFPQ, SKA1, SMARCA4, SMC1A, SMC2, SMC3, SNRNP200, SNRPE, SPAG5, STIP1, STK25, TBC1D15, TBK1, TCP1, TLN1, TNPO2,
TPI1, TRIM28, TRIP13, TTK, TUBA1C, TUBA3E, TUBB, TUBB2A, TUBB4B, TUBB6, TUBB7P, UBA1, UBA52, UBAP2L, UBE2K, UNC45A, UTP11, VIM, VPS52, WAPL, WDR33, WEE1, WNK1, WRNIP1, XPO1,
XPO4, YWHAE, YWHAG

Gene list: BL700 (DIDO1)
